peptide-methionine (S)-S-oxide reductase activity
Homo sapiens, Gene Ontology annotations

Catalysis of the reaction: L-methionyl-[protein] + [thioredoxin]-disulfide + H2O = L-methionyl-(S)-S-oxide-[protein] + [thioredoxin]-dithiol.

Identifier: GO:0008113
Synonyms: methionine sulfoxide (protein) reductase activity; peptide-methionine-(S)-S-oxide reductase activity; protein-methionine-S-oxide reductase activity
Parent terms: is a oxidoreductase activity, acting on a sulfur group of donors, disulfide as acceptor; is a catalytic activity, acting on a protein
Aspect: molecular function
Evidence codes: EXP inferred from experiment; IBA biological aspect of ancestor; IDA direct assay; IEA electronic annotation; TAS traceable author statement

Genes annotated directly (1):
- MSRA (methionine sulfoxide reductase A): enables, IDA PMID:10452521; TAS PMID:10452521; EXP PMID:12039877; IDA PMID:12039877; 3 more
